Organism: Homo sapiens
Source: Enrichr library Rummagene signatures
Set type: gene sets mined from supplementary tables of open-access papers
Resource: https://rummagene.com/

Labelled up (26):
- ADGRL4 (adhesion G protein-coupled receptor L4)
- ANKRD1 (ankyrin repeat domain 1)
- DDX43 (DEAD-box helicase 43)
- DMRTA1 (DMRT like family A1)
- FAM217A (family with sequence similarity 217 member A)
- FAM24A (family with sequence similarity 24 member A)
- FAM24B (family with sequence similarity 24 member B)
- FCER1A (Fc epsilon receptor Ia)
- GPR21 (G protein-coupled receptor 21)
- GPR25 (G protein-coupled receptor 25)
- GPR6 (G protein-coupled receptor 6)
- HTRA4 (HtrA serine peptidase 4)
- LIPF (lipase F, gastric type)
- MYCT1 (MYC target 1)
- OR11H6 (olfactory receptor family 11 subfamily H member 6)
- OR4C12 (olfactory receptor family 4 subfamily C member 12)
- OR4N5 (olfactory receptor family 4 subfamily N member 5)
- PCDHB10 (protocadherin beta 10)
- PCDHB6 (protocadherin beta 6)
- PCDHB9 (protocadherin beta 9)
- RLN1 (relaxin 1)
- RLN2 (relaxin 2)
- TMPRSS12 (transmembrane serine protease 12)
- UCN (urocortin)
- URAD (ureidoimidazoline (2-oxo-4-hydroxy-4-carboxy-5-) decarboxylase)
- ZNF112 (zinc finger protein 112)

Gene set: PMC5838208-12539 2018 285 MOESM1 ESM.xlsx-Body regions-Extreme High Up Methylated Body Regions
Study: PMC5838208
